Organism: Sus scrofa
Source: miEAA, miRBase Seed family mature

microRNAs (1):
- ssc-miR-9862-3p

microRNA set: AUUUAAU
